Pernicious anemia
Homo sapiens, Enrichr library Jensen DISEASES

Set type: genes associated with a disease
Resource: http://diseases.jensenlab.org/

Genes (9):
- AIRE (autoimmune regulator)
- ATP12A (ATPase H+/K+ transporting non-gastric alpha2 subunit)
- ATP4A (ATPase H+/K+ transporting subunit alpha)
- CBL (Cbl proto-oncogene)
- CBLIF (cobalamin binding intrinsic factor)
- CHGA (chromogranin A)
- CLYBL (citramalyl-CoA lyase)
- GAST (gastrin)
- TCN2 (transcobalamin 2)
